Organism: Homo sapiens
Source: Gene Ontology annotations
Aspect: biological process
Evidence codes: IEA electronic annotation

Genes annotated directly (1):
- CTTN (cortactin): involved in, IEA

GO term: protein localization to basal ectoplasmic specialization
A process in which a protein is transported to, or maintained in, a location within a basal ectoplasmic specialization.
Identifier: GO:0120145
Synonyms: protein localisation in basal ectoplasmic specialization; protein localisation to basal ectoplasmic specialization; protein localization in basal ectoplasmic specialization
Parent terms: is a protein localization to cell-cell junction
